microRNA set: chr8 41660441 41660507
Species: Homo sapiens
Database: miEAA, miRBase Cluster precursor

microRNAs (2):
- hsa-mir-486-1
- hsa-mir-486-2
